# nonprogressive cerebellar ataxia with mental retardation

Organism: Homo sapiens
Source: Alliance of Genome Resources disease annotations
Evidence codes: IAGP association of genotype and phenotype

An autosomal dominant cerebellar ataxia that is characterized by early onset of nonprogressive cerebellar ataxia, developmental delay, intellectual impairment and cerebellar atrophy, and has material basis in autosomal dominant inheritance of mutation in the CAMTA1 gene.

Associated genes (1):
- CAMTA1 (calmodulin binding transcription activator 1): implicated, IAGP

Identifier: DOID:0050998
Synonyms: CAMTA1-related condition; CAMTA1-RELATED DISORDERS; CANPMR; CECBA; CEREBELLAR DYSFUNCTION WITH VARIABLE COGNITIVE AND BEHAVIORAL ABNORMALITIES; NONPROGRESSIVE CEREBELLAR ATAXIA WITH INTELLECTUAL DISABILITY
Parent terms: is a intellectual disability; is a autosomal dominant cerebellar ataxia
